Ccne2
Mus musculus, miEAA, miRTarBase mature

microRNAs (4):
mmu-miR-30a-5p, mmu-miR-30c-5p, mmu-miR-30e-5p, mmu-miR-362-5p
